Disease: Charcot-Marie-Tooth disease type 4
Species: Homo sapiens
Database: Rat Genome Database disease ontology annotations
Description: A Charcot-Marie-Tooth disease characterized by demyelinating or axonal abnormalities that has material basis in autosomal recessive inheritance.
Identifier: DOID:0050541
Synonyms: Charcot-Marie-Tooth disease, type IV; Charcot-Marie-Tooth, type 4; hereditary motor and sensory neuropathy 4
Parent terms: is a Charcot-Marie-Tooth disease
Child terms with annotated genes: autosomal recessive axonal Charcot-Marie-Tooth disease with vocal cord paresis (4); Charcot-Marie-Tooth disease type 4C (1); Charcot-Marie-Tooth disease type 4J (1); Charcot-Marie-Tooth disease type 4A (5); Charcot-Marie-Tooth disease type 4D (1); Charcot-Marie-Tooth disease type 4K (1); Charcot-Marie-Tooth disease type 4B2 (1); Charcot-Marie-Tooth disease type 4B1 (1); Charcot-Marie-Tooth disease type 4H (1); Charcot-Marie-Tooth disease type 4F (1); Charcot-Marie-Tooth disease type 4B3 (2); congenital hypomyelinating neuropathy 1 (3); Charcot-Marie-Tooth disease type 4G (1)
Evidence codes: IAGP association of genotype and phenotype

Genes annotated directly (14):
- FGD4 (FYVE, RhoGEF and PH domain containing 4): IAGP from ClinVar PMID:16199547; IAGP from ClinVar PMID:17564972; IAGP from ClinVar PMID:17576681; 5 more
- SBF1 (SET binding factor 1): IAGP from ClinVar PMID:28005197
- SBF2-AS1 (SBF2 antisense RNA 1): IAGP from ClinVar PMID:25741868; IAGP from ClinVar PMID:28492532
- SBF2 (SET binding factor 2): IAGP from ClinVar PMID:12687498; IAGP from ClinVar PMID:17576681; IAGP from ClinVar PMID:24290377; 3 more
- FIG4 (FIG4 phosphoinositide 5-phosphatase): IAGP from ClinVar PMID:16199547; IAGP from ClinVar PMID:17572665; IAGP from ClinVar PMID:17576681; 10 more
- NDRG1 (N-myc downstream regulated 1): IAGP from ClinVar; IAGP from ClinVar PMID:12872253; IAGP from ClinVar PMID:17576681; 2 more
- SH3TC2 (SH3 domain and tetratricopeptide repeats 2): IAGP from ClinVar; IAGP from ClinVar PMID:14574644; IAGP from ClinVar PMID:16199547; 14 more
- DYNC1H1 (dynein cytoplasmic 1 heavy chain 1): IAGP from ClinVar PMID:10862709; IAGP from ClinVar PMID:28492532
- LOC105369149 (uncharacterized LOC105369149): IAGP from ClinVar PMID:28492532
- LOC126861137: IAGP from ClinVar PMID:28492532
- MFN2 (mitofusin 2): IAGP from ClinVar; IAGP from ClinVar PMID:25741868
- PRX (periaxin): IAGP from ClinVar PMID:11133365; IAGP from ClinVar PMID:12112076; IAGP from ClinVar PMID:15197604; 15 more
- LOC130064454: IAGP from ClinVar PMID:28492532
- MTMR2 (myotubularin related protein 2): IAGP from ClinVar PMID:10802647; IAGP from ClinVar PMID:10856930; IAGP from ClinVar PMID:11354824; 4 more

Genes annotated directly: IAGP from ClinVar (8):
MORC2, HSPB1, LRSAM1, PLOD1, SEPTIN9, TRPV4, KIF1B, LOC129929423

Further genes annotated to more specific terms (10):
SURF1, GDAP1, BICD2, COL5A1, HK1, MPZ, LOC101448202, CNTNAP1, PPP6R2, EGR2
